Organism: Gallus gallus
Source: Gene Ontology annotations
Aspect: molecular function
Evidence codes: IBA biological aspect of ancestor; IEA electronic annotation

Genes annotated directly (1):
- OPRL1: enables, IEA; IBA

GO term: nociceptin receptor activity
Combining with the peptide nociceptin, and transmitting the signal across the membrane by activating an associated G-protein.
Identifier: GO:0001626
Synonyms: nociceptin/orphanin-FQ receptor activity; OFQ receptor activity; ORPH receptor; orphanin-FQ receptor activity
Parent terms: is a G protein-coupled opioid receptor activity; is a G protein-coupled peptide receptor activity
